Organism: Homo sapiens
Source: ChEA3 tissue library, other lower GI
Content: genes co-expressed with the factor in samples of this tissue

Co-expressed genes (300):
LRP5 ABR MINK1 SRC CALM3 MYO18A THRA FCGRT GNA11 PHRF1 ERBB2 ARHGEF18 CEP170B OGDH ZFPM1 CDX2 CRAT DAB2IP GRK2 DOK4 PTPRF SYNPO SLC39A5 FBRSL1 AC009014.3
EFNB1 PLEC STK11 BAHCC1 JADE2 CEBPA NEURL1 FOXP4 RAVER1 SBF1 PLEKHG6 MMP15 CDHR5 ST14 EFNA2 HNF1A MYH14 REPIN1 ARHGEF10L FGFR4 SDF4 AMN PLCB3 ACSS1 AMDHD2
WNK2 GPR142 PRXL2B MAPK3 TNRC18 DGKZ PRAG1 RAPGEF1 CMIP GATA5 SLC9A3 B3GNT3 KHSRP CAMK2N1 GATA6 NOP53 PTK2B AC007325.2 CAMSAP3 NECTIN1 SPNS2 MNX1 INTS1 HNF4A NKX2-3
TPRG1L MAST3 ACO2 NHERF1 PLEKHA6 IL22RA1 FGFR3 MGAT4B EXOC3 FOXA3 PHETA1 CDC42EP5 REEP6 LASP1 MISP TNFRSF14 TLE3 MYO7B SLC12A7 EPPK1 ESPN ADGRB2 EFHD2 TMEM176A USH1C
VILL CRYBA2 UCN3 GUCD1 BCAR1 RNF44 AKAP1 GRB2 GRAMD4 DHX38 EMILIN1 DVL1 ZER1 FLII SIPA1L3 DOT1L NHSL3 FEV ACVR1B CSNK1G2 CAPN15 LMTK1 SFXN3 ATG2A PRDM16
NUCB1 FURIN ZNF219 CERK CDK18 CIB2 NEUROG3 EHD1 MAPK13 PDK2 MAN2B1 H1-10 SUPT6H MGAT3 CIC C2orf72 AGRN CYP2S1 TMEM164 ARAP1 TMEM94 ISX ILRUN KIF1C LTBP4
HIRA SMTN ITM2C MFN2 REG4 NDRG1 PIK3C2B EHBP1L1 TTYH3 SLC6A7 PCNX3 ANPEP PIEZO1 BRD1 TMT1B BRPF3 SLC22A23 RIN3 MYRF VAV2 PFN1 XPNPEP2 HDGF CPSF1 VASP
FBRS PI4KA CGN ARHGAP27 PPP2R5D NRARP AKAP17A TSNARE1 DGKQ PKLR EPHB2 SLC45A3 TRIM14 MLXIP HPCAL1 MIB2 EPN1 FBXO2 ENGASE RNF220 WDR1 VIL1 ANO9 ITPK1 LGALS4
CHRM4 PPP1R1A LAMB2 SF3A1 INSM1 STARD10 GFRA3 GAK INAVA TEF LRP10 MLLT1 METRNL URAD PXN ALDH1B1 TRIM21 HECTD3 FOXF2 SSTR5 ITPR3 NYAP1 SCT TMEM176B LMTK3
BTBD17 EPHX2 PFKL KLF13 NOTCH1 RFLNA CRYL1 DGAT1 JPH2 PDXK FOXO6 PRRC2A PLXNA2 ZC3H7B MAPKAPK2 AKT1 CNOT12 RAP1GAP PPP1R12C NACC2 HMX3 PYGO2 STRN4 RAB11FIP3 EEF2
CHMP4B USP19 MPRIP ARRB2 SCAMP5 FOXF1 SURF4 GRIK5 FN3K PPP6R1 TMEM250 DUSP26 DHRS11 SIRPA SEPTIN9 GPD1 ATOH1 CSK IGSF9B MAP3K11 MICALL2 PCK2 CARD10 F7 COL16A1
P4HB SKI CD68 KCNH2 IL11RA SPEG NOL4L KLC4 UNC5CL CHP2 IP6K1 PADI2 HCFC1 HNRNPL HMGA1 TMBIM1 SRF MAPKAPK3 CHST13 SACK1E SMG5 EIF4G1 GNB1 PVR PTBP1

Transcription factor: RXRA (retinoid X receptor alpha)
